GO term: peptidase inhibitor activity
Species: Mus musculus
Database: Gene Ontology annotations
Description: Binds to and stops, prevents or reduces the activity of a peptidase, any enzyme that catalyzes the hydrolysis peptide bonds.
Identifier: GO:0030414
Parent terms: is a enzyme inhibitor activity; is a peptidase regulator activity
Child terms with annotated genes: endopeptidase inhibitor activity (213); peptidyl-dipeptidase inhibitor activity (1)
Aspect: molecular function
Evidence codes: IDA direct assay; IEA electronic annotation; IMP mutant phenotype; ISO sequence orthology; ISS sequence or structural similarity; NAS non-traceable author statement; TAS traceable author statement

Genes annotated directly (9):
- A2m (alpha-2-macroglobulin): enables, TAS PMID:1280217; IEA
- Spink5 (serine peptidase inhibitor, Kazal type 5): enables, IMP PMID:15466487
- Simc1 (SUMO-interacting motifs containing 1): enables, ISS; ISO
- Timp1 (tissue inhibitor of metalloproteinase 1): enables, IEA; ISO
- Park7 (Parkinson disease (autosomal recessive, early onset) 7): enables, IEA; ISO
- Cst3 (cystatin C): enables, ISO; IEA
- Spink1 (serine peptidase inhibitor, Kazal type 1): enables, IDA PMID:3428272
- Renbp (renin binding protein): enables, ISS; ISO
- Cst7 (cystatin F (leukocystatin)): enables, IDA (has input Ctsc) PMID:18256700; IEA; ISO

Genes annotated directly: enables, ISO (6):
- App (amyloid beta precursor protein)
- Serpinb1b (serine (or cysteine) peptidase inhibitor, clade B, member 1b)
- Smr2 (submaxillary gland androgen regulated protein 2)
- Serpinb1a (serine (or cysteine) peptidase inhibitor, clade B, member 1a)
- Serpinb1c (serine (or cysteine) peptidase inhibitor, clade B, member 1c)
- Timp2 (tissue inhibitor of metalloproteinase 2)

Genes annotated directly: enables, IEA (24):
Wfikkn2 Wfdc6b Tfpi2 Wfdc16 Eppin Slpi Wfdc12 Wfdc17 Wfdc21 Wfdc6a Wfikkn1 Tfpi Pzp2 Wfdc10 Wfdc15a Wfdc18 Wfdc5 Umodl1 Wap Wfdc8 Wfdc2 Wfdc15b Wfdc3 Wfdc1

Complexes and other annotated entities (1):
- Vitronectin-PAI-1 complex: enables, NAS PMID:10821827

Further genes annotated to more specific terms (183):
A2ml1, Agrn, Agt, Ahsg, AI182371, Ambp, Anxa2, Aplp2, Arrb1, Bin1, Birc6, Bst2, C3, C4a, C4b, Capn2, Cast, Cd109, Col28a1, Col6a3, Col7a1, Crb2, Crim1, Csn2, Cst11,
Cst12, Cst13, Cst5, Cst6, Cst8, Cst9, Csta1, Csta2, Csta3, Cstb, Cstdc1, Cstdc2, Cstdc4, Cstdc5, Cstdc6, Cstl1, Ctla2b, Fetub, Fst, Furin, Gapdh, Gapdhrt, Gapdhrt2, Gbp2, Gbp2b,
Gbp5, Gm10267, Gm36368, Gpc3, Hc, Hrg, Itih1, Itih2, Itih3, Itih4, Itih5, Itih6, Kng1, Kng2, Ltf, Lxn, Mansc4, Mims1, Mug1, Mug2, Mug5, Naip1, Naip2, Naip5, Naip6,
Naip7, Ngf, Ngp, Nlrp2, Nol3, Papln, Pcsk1n, Pcsk5, Prnp, Psmf1, Pttg1, Rarres1, Reck, Serpina10, Serpina11, Serpina12, Serpina16, Serpina1a, Serpina1b, Serpina1c, Serpina1d, Serpina1e, Serpina1f, Serpina3a, Serpina3b,
Serpina3c, Serpina3f, Serpina3g, Serpina3i, Serpina3j, Serpina3k, Serpina3m, Serpina3n, Serpina5, Serpina6, Serpina7, Serpina9, Serpinb11, Serpinb12, Serpinb13, Serpinb2, Serpinb3a, Serpinb3b, Serpinb3c, Serpinb3d, Serpinb5, Serpinb6a, Serpinb6b, Serpinb6c, Serpinb6d,
Serpinb6e, Serpinb7, Serpinb8, Serpinb9, Serpinb9b, Serpinb9c, Serpinb9d, Serpinb9e, Serpinb9f, Serpinb9g, Serpinb9h, Serpinc1, Serpind1, Serpine1, Serpine2, Serpine3, Serpinf1, Serpinf2, Serping1, Serpinh1, Serpini1, Serpini2, Slco1a7, Slco1a8, Slco5a1,
Slco6d1, Smr2l, Smr3a, Snca, Sorl1, Spink10, Spink12, Spink14, Spink2, Spink4, Spink6, Spink7, Spint1, Spint2, Spint3, Spint4, Spint5, Spock1, Spock2, Spock3, Stfa1, Stfa2, Stfa2l1, Stfa3, Thbs1,
Timp3, Timp4, Uchl5, Usp14, Wfdc11, Wfdc13, Wfdc9, Xiap
